Organism: Homo sapiens
Source: DSigDB
Evidence: kinase inhibitor profiling, Roche panel

Targets (4):
- CSNK1G2 (casein kinase 1 gamma 2): Ki 6.30957 nM
- CDC7 (cell division cycle 7): Ki 1.25893 nM
- CDK2 (cyclin dependent kinase 2): Ki 12.5893 nM
- CDK5 (cyclin dependent kinase 5): Ki 12.5893 nM

Compound: Kinome_1054
